Organism: Sus scrofa
Source: Gene Ontology annotations
Aspect: molecular function
Evidence codes: IEA electronic annotation

Genes annotated directly (3):
- TREM2 (triggering receptor expressed on myeloid cells 2): enables, IEA
- HSPD1 (heat shock protein family D (Hsp60) member 1): enables, IEA
- SCARB1 (scavenger receptor class B member 1): enables, IEA

GO term: high-density lipoprotein particle binding
Binding to high-density lipoprotein particle, a lipoprotein particle with a high density (typically 1.063-1.21 g/ml) and a diameter of 5-10 nm that contains APOAs and may contain APOCs and APOE.
Identifier: GO:0008035
Synonyms: HDL binding
Parent terms: is a lipoprotein particle binding
